# PD183421

Organism: Homo sapiens
Source: Probes & Drugs

Targets (5):
- PI4K2A (phosphatidylinositol 4-kinase type 2 alpha): biochemical pActivity 5.22
- PI4KB (phosphatidylinositol 4-kinase beta): biochemical pActivity 5.22
- PI4KA (phosphatidylinositol 4-kinase alpha): biochemical pActivity 5.22
- PI4K2B (phosphatidylinositol 4-kinase type 2 beta): biochemical pActivity 5.22
- ADORA2A (adenosine A2a receptor): cellular pActivity 4.96
